even-plus syndrome
Homo sapiens, GenCC gene-disease validity submissions

Identifier: MONDO:0014801

Genes (1):
- HSPA9 (heat shock protein family A (Hsp70) member 9): limited (autosomal recessive, Ambry Genetics); moderate (autosomal recessive, Ambry Genetics); strong (autosomal recessive, Labcorp Genetics (formerly Invitae)) PMID:1000350 PMID:26598328; supportive (autosomal recessive, Orphanet) PMID:10424819 PMID:26598328; 1 more
